GO Biological Process Annotations 2025
Organism: Homo sapiens
Source: Harmonizome
curated annotations of genes with biological processes

## positive regulation of aspartate secretion
Genes: SLC12A2

## negative regulation of pentose-phosphate shunt
Genes: ALDOB, TP53

## positive regulation of synapse pruning
Genes: TREM2

## palmitic acid metabolic process
The chemical reactions and pathways involving palmitic acid. (Gene Ontology, GO_1900533)
Genes: ACOT7

## renal vesicle development
Genes: LHX1, OSR1

## exosomal secretion
The process whereby a membrane-bounded vesicle are released into the extracellular region by fusion of the limiting endosomal membrane of a multivesicular body with the plasma membrane. (Gene Ontology, GO_1990182)
Genes: COPS5, RAB11A, RAB27A

## dGTP catabolic process
The chemical reactions and pathways resulting in the breakdown of dGTP, guanosine triphosphate. (Gene Ontology, GO_0006203)
Genes: NUDT15, SAMHD1

## mitochondria-nucleus signaling pathway
A series of molecular signals that forms a pathway of communication from the mitochondria to the nucleus and initiates cellular changes in response to changes in mitochondrial function. (Gene Ontology, GO_0031930)
Genes: SLC25A33

## xylulose 5-phosphate biosynthetic process
Genes: AKR1A1, XYLB

## cellular response to histamine
Any process that results in a change in state or activity of a cell (in terms of movement, secretion, enzyme production, gene expression, etc.) as a result of a histamine stimulus. Histamine, the biogenic amine 2-(1H-imidazol-4-yl)ethanamine, is involved in local immune responses as well as regulating physiological function in the gut and acting as a neurotransmitter. (Gene Ontology, GO_0071420)
Genes: DHX34, DIAPH1, GABRB1, GABRB2, GABRB3, GABRG2

## regulation of urothelial cell proliferation
Any process that modulates the frequency, rate or extent of urothelial cell proliferation. (Gene Ontology, GO_0050675)
Genes: FGF10

## slow endocytic recycling
The directed movement of membrane-bounded vesicles from deep (non-peripheral) compartments endocytic compartments back to the plasma membrane where they are recycled for further rounds of transport. (Gene Ontology, GO_0032458)
Genes: MICALL1, VPS13B

## sequestering of TGFbeta in extracellular matrix
Confining TGFbeta to the extracellular matrix (ECM) such that it is separated from other components of the signaling pathway, including its cell surface receptor. TGFbeta is secreted as part of a latent complex that is targeted to the extracellular matrix through latent-TGFbeta-binding protein (LTBP)-mediated association with matrix proteins. (Gene Ontology, GO_0035583)
Genes: FBN1, FBN2, LTBP1, NRROS

## diphosphoinositol polyphosphate metabolic process
The chemical reactions and pathways involving a diphosphoinositol polyphosphate, 1,2,3,4,5,6-cyclohexanehexol with one or more diphosphate groups and multiple monophosphate groups attached. (Gene Ontology, GO_0071543)
Genes: NUDT10, NUDT11, NUDT3, NUDT4, NUDT4B

## asparagine catabolic process via L-aspartate
The chemical reactions and pathways resulting in the breakdown of glutamate, via the intermediate L-aspartate. (Gene Ontology, GO_0033345)
Genes: ASRGL1

## disaccharide biosynthetic process
The chemical reactions and pathways resulting in the formation of disaccharides, sugars composed of two monosaccharide units. (Gene Ontology, GO_0046351)
Genes: B4GALT1

## glyoxylate catabolic process
The chemical reactions and pathways resulting in the breakdown of glyoxylate, the anion of glyoxylic acid, HOC-COOH. (Gene Ontology, GO_0009436)
Genes: AGXT, AGXT2, HOGA1

## membrane raft polarization
The clustering and aggregation of membrane rafts at a single cellular pole during activation of particular cell types, such as lymphocytes. (Gene Ontology, GO_0001766)
Genes: CD2, TIRAP

## chitin catabolic process
The chemical reactions and pathways resulting in the breakdown of chitin, a linear polysaccharide consisting of beta-(1->4)-linked N-acetyl-D-glucosamine residues. (Gene Ontology, GO_0006032)
Genes: CHI3L1, CHI3L2, CHIA, CHIT1, CTBS, OVGP1

## positive regulation of synaptic transmission, cholinergic
Any process that activates, maintains or increases the frequency, rate or extent of cholinergic synaptic transmission, the process of communication from a neuron to another neuron across a synapse using the neurotransmitter acetylcholine. (Gene Ontology, GO_0032224)
Genes: NALCN, SLC18A3

## exon-exon junction complex disassembly
Genes: PYM1

## tRNA transport
The directed movement of tRNA, transfer ribonucleic acid, into, out of or within a cell, or between cells, by means of some agent such as a transporter or pore. (Gene Ontology, GO_0051031)
Genes: NOL6, SSB, TOMM20, TOMM20L, XPOT, YBX1

## negative regulation of mitochondrial fission
Any process that decreases the rate, frequency or extent of mitochondrial fission. Mitochondrial fission is the division of a mitochondrion within a cell to form two or more separate mitochondrial compartments. (Gene Ontology, GO_0090258)
Genes: C11orf65, MAPT, PINK1, PPARG

## COP9 signalosome assembly
The aggregation, arrangement and bonding together of a set of components to form a COP9 signalosome. (Gene Ontology, GO_0010387)
Genes: TESPA1, WNT3A

## NMDA glutamate receptor clustering
Genes: APOE, NLGN1, NRXN1, RELN, SHANK3

## regulation of protein K48-linked ubiquitination
Genes: BIRC2, GABARAP, PPIA, TCF25, TRIM44

## memory T cell extravasation
Genes: F11R, ITGAL

## dITP catabolic process
The chemical reactions and pathways resulting in the breakdown of dITP, a deoxyinosine phosphate compound having a triphosphate group at the 5'-position. (Gene Ontology, GO_0035863)
Genes: NUDT16

## mesonephric duct morphogenesis
The process in which the anatomical structures of the mesonephric duct are generated and organized. A mesonephric duct is a tube drains the mesonephros. (Gene Ontology, GO_0072180)
Genes: GPC3, OSR1

## metanephric nephron tubule morphogenesis
The process in which the anatomical structures of a metanephric nephron tubule are generated and organized. A metanephric nephron tubule is an epithelial tube that is part of the metanephric nephron, the functional part of the metanephros. (Gene Ontology, GO_0072282)
Genes: PAX2, PAX8, PKD1, SOX8, SOX9

